Transcription factor: KDM4B (lysine demethylase 4B)
Species: Homo sapiens
Database: TFLink, small-scale evidence

Targets (5):
- AR (androgen receptor): inferred by curator [TRRUST]; PMID 29087512, 23435229
- CCNA1 (cyclin A1): inferred by curator [TRRUST]; PMID 29087512, 20682797
- CCND1 (cyclin D1): chromatin immunoprecipitation assay, inferred by curator [ReMap, TRRUST]; PMID 29087512, 29126285, 20682797
- ESR1 (estrogen receptor 1): inferred by curator [TRRUST]; PMID 23723241, 29087512
- WEE1 (WEE1 G2 checkpoint kinase): chromatin immunoprecipitation assay, inferred by curator [GTRD, ReMap, TRRUST]; PMID 29087512, 29126285, 27924024, 20682797
